spondyloepimetaphyseal dysplasia, Strudwick type
Mus musculus, Alliance of Genome Resources disease annotations

A spondyloepimetaphyseal dysplasia that has material basis in mutations in the COL2A1 gene which results in short stature and multiple skeletal abnormalities (lordosis, scoliosis, flattened vertebrae, pectus carinatum, coxa vara, clubfoot, and abnormal epiphyses or metaphyses).

Identifier: DOID:0080028
Synonyms: dappled metaphysis syndrome; SED Strudwick; SEMDC; SEMD, Strudwick type; SEMDSTWK; SMED, Strudwick type
Parent terms: is a autosomal dominant disease; is a spondyloepimetaphyseal dysplasia; is a syndrome
Evidence codes: IEA electronic annotation

Associated genes (1):
- Col2a1 (collagen, type II, alpha 1): implicated via orthology, IEA based on COL2A1 (Hsa)
